alpha-N-acetylneuraminyl-2,3-beta-galactosyl-1,3-N-acetyl-galactosaminide 6-alpha-sialyltransferase activity
Canis lupus familiaris, Gene Ontology annotations

Catalysis of the reaction: alpha-N-acetylneuraminyl-(2->3)-beta-D-galactosyl-(1->3)-N-acetyl-D-galactosaminyl-R + CMP-N-acetyl-beta-neuraminate = alpha-N-acetylneuraminyl-(2->3)-beta-D-galactosyl-(1->3)-[N-acetyl-alpha-neuraminyl-(2->6)]-N-acetyl-D-galactosaminyl-R + CMP.

Identifier: GO:0047290
Synonyms: (alpha-N-acetylneuraminyl-2,3-beta-galactosyl-1,3)-N-acetylgalactosaminide alpha-2,6-sialyltransferase activity
Parent terms: is a sialyltransferase activity
Aspect: molecular function
Evidence codes: IEA electronic annotation

Genes annotated directly (2):
- ST6GALNAC3 (ST6 N-acetylgalactosaminide alpha-2,6-sialyltransferase 3): enables, IEA
- ST6GALNAC4 (ST6 N-acetylgalactosaminide alpha-2,6-sialyltransferase 4): enables, IEA
